Organism: Mus musculus
Source: miEAA, miRWalk GO mature

microRNAs (2):
mmu-miR-125b-5p, mmu-miR-29b-3p

microRNA set: GO0008053 mitochondrial fusion
